# BL7838 (PDLIM7)

Organism: Homo sapiens
Source: Harmonizome dataset NURSA Protein Complexes
Set type: protein complex
Association: protein-protein complex associations by identification of protein in complex recovered using IP-MS
Measurement: protein complex by immuno-precipitation followed by mass spectrometry

Genes (121):
FKBP15, IQGAP1, EIF4A3, TRAFD1, DLAT, SEPTIN9, CHTF18, MYH14, CCAR2, NSUN2, PFKP, VIM, RAD50, SMC1A, REPS1, RAVER1, DDX39A, LMNA, RALBP1, VPS52, DDX46, HSPA1B, KIF2C, STAT3, CCT2,
DCD, HDAC3, RUVBL2, MAP7D3, HSPA6, PRPS2, DOCK8, UBA52, EIF4A2, DOCK6, HSPA5, PFKL, C4B, PCBP2, KIFC1, TUBA1C, ACACA, PCBP1, TJAP1, HNRNPU, TUBB4B, DOCK7, NCAPG, PDLIM7, PSMD2,
RAB7A, RUVBL1, FLNA, SEPTIN2, WNK1, EEF1A2, PARP4, PARP1, API5, TRIM28, RPA1, RFC5, ACTG2, KIF4B, MAD1L1, CTNND1, HSP90B1, EFTUD2, EIF4G1, RBBP7, GTF3C1, HSPB1, WRNIP1, MATR3, MAGED2,
GMPS, TUBA3E, PRPS1L1, PTBP1, EEF1A1, RFC3, TUBAL3, KPNB1, DBT, PATL1, TUBB, HSPA2, NDRG1, SMC3, ACTG1, HK3, TUBB2A, CCT3, MSH2, SMC4, HSP90AB1, DENND3, PDLIM5, CCT8, LRCH3,
HSPA8, RIF1, LTK, MSH6, TUBB7P, MRE11, GTF2I, HDLBP, PDHX, XPO4, DSP, HSP90AA1, DLST, CNOT1, GATAD2B, TUBB6, GCN1, TRIP13, NCOR1, HNRNPK, ABCF3
